Gene set: Extracellular region (part 1 of 2)
Species: Homo sapiens
Database: Enrichr library Jensen COMPARTMENTS
Set type: proteins located in a subcellular compartment
Resource: http://compartments.jensenlab.org/

Genes (4429):
A1BG, A2ABN6, A2M, A2ML1, A4GALT, A5PLQ8, A8K854, AADACL2, AAMP, AARS1, AASDHPPT, ABAT, ABCA1, ABCA3, ABCB1, ABCB11, ABCB4, ABCB6, ABCC1, ABCC11, ABHD14A, ABHD14B, ABHD15, ABHD17A, ABHD17B,
ABHD18, ABHD6, ABHD8, ABI1, ABI3BP, ACAA2, ACACA, ACADM, ACADSB, ACAN, ACAT1, ACAT2, ACE, ACE2, ACHE, ACLY, ACMSD, ACO1, ACOT11, ACOT13, ACOT2, ACOT7, ACP1, ACP2, ACP3,
ACP5, ACP7, ACR, ACRBP, ACSL4, ACSM1, ACTA1, ACTA2, ACTB, ACTBL2, ACTC1, ACTG1, ACTG2, ACTN1, ACTN2, ACTN4, ACTR1A, ACTR1B, ACTR2, ACTR3, ACTR3B, ACTR3C, ACVR1B, ACY1, ACY3,
ACYP1, ADA, ADA2, ADAM10, ADAM12, ADAM15, ADAM23, ADAM28, ADAM9, ADAMDEC1, ADAMTS1, ADAMTS10, ADAMTS12, ADAMTS13, ADAMTS14, ADAMTS15, ADAMTS16, ADAMTS17, ADAMTS18, ADAMTS19, ADAMTS2, ADAMTS20, ADAMTS3, ADAMTS4, ADAMTS5,
ADAMTS6, ADAMTS7, ADAMTS8, ADAMTS9, ADAMTSL1, ADAMTSL2, ADAMTSL3, ADAMTSL4, ADAMTSL5, ADCK1, ADCY1, ADCYAP1, ADGRB3, ADGRE3, ADGRE5, ADGRF1, ADGRG1, ADGRG2, ADGRV1, ADH5, ADH6, ADH7, ADIPOQ, ADIRF, ADM,
ADM2, ADM5, ADNP, ADPGK, ADSS2, AEBP1, AFM, AFP, AGA, AGAP2, AGER, AGGF1, AGMAT, AGR2, AGRN, AGRP, AGT, AGTR2, AHCTF1, AHCY, AHCYL1, AHNAK, AHSA1, AHSG, AIF1L,
AIFM2, AIMP1, AK1, AK2, AK4, AKR1A1, AKR1B1, AKR1B10, AKR1C1, AKR1C3, AKR1C4, AKR1D1, AKR1E2, AKR7A2, AKR7A3, AL117481, ALAD, ALB, ALCAM, ALDH16A1, ALDH1A1, ALDH1A3, ALDH1L1, ALDH1L2, ALDH2,
ALDH3A1, ALDH3A2, ALDH6A1, ALDH7A1, ALDH8A1, ALDH9A1, ALDOA, ALDOB, ALDOC, ALK, ALKAL1, ALKAL2, ALOX12, ALOX15B, ALOX5, ALPL, ALYREF, AMBN, AMBP, AMELX, AMELY, AMH, AMN, AMTN, AMY1A,
AMY1B, AMY1C, AMY2A, AMY2B, ANG, ANGPT1, ANGPT2, ANGPT4, ANGPTL1, ANGPTL2, ANGPTL3, ANGPTL4, ANGPTL5, ANGPTL6, ANGPTL7, ANGPTL8, ANKFY1, ANO1, ANO6, ANOS1, ANP32B, ANPEP, ANTXR1, ANTXR2, ANXA1,
ANXA11, ANXA13, ANXA2, ANXA3, ANXA4, ANXA5, ANXA6, ANXA7, ANXA8L1, ANXA9, AOAH, AOC1, AOX1, AP1M1, AP1S1, AP2M1, AP4M1, APAF1, APCS, APEH, APLN, APLP1, APLP2, APMAP, APOA1,
APOA2, APOA4, APOA5, APOB, APOBR, APOC1, APOC2, APOC3, APOC4, APOD, APOE, APOF, APOH, APOL1, APOL2, APOL3, APOL4, APOL5, APOL6, APOLD1, APOM, APOO, APP, APPL1, APPL2,
APRT, AQP1, AQP2, AQP5, ARB2A, AREG, ARF1, ARF3, ARF4, ARF5, ARF6, ARG1, ARHGAP1, ARHGAP23, ARHGDIA, ARHGDIB, ARHGEF12, ARHGEF18, ARL1, ARL15, ARL2, ARL3, ARL6, ARL6IP5, ARL8A,
ARL8B, ARMC3, ARMC9, ARPC1A, ARPC1B, ARPC2, ARPC3, ARPC4, ARPC5, ARPC5L, ARRDC1, ARSA, ARSB, ARSD, ARSF, ARSG, ARSI, ARSJ, ARSK, ARSL, ART3, ART5, ARTN, ASAH1, ASGR1,
ASH1L, ASIP, ASL, ASPA, ASPN, ASS1, ASXL1, ATAD2, ATG4C, ATIC, ATP1A1, ATP1A2, ATP1A3, ATP1B1, ATP1B3, ATP2B1, ATP2B2, ATP2B3, ATP4A, ATP5F1A, ATP5F1B, ATP5F1C, ATP5MF, ATP5MG, ATP5MK,
ATP5PB, ATP5PD, ATP5PO, ATP6AP1, ATP6AP2, ATP6V0A1, ATP6V0A4, ATP6V0C, ATP6V0D1, ATP6V0D2, ATP6V1A, ATP6V1B1, ATP6V1B2, ATP6V1C1, ATP6V1C2, ATP6V1D, ATP6V1E1, ATP6V1F, ATP6V1G1, ATP6V1H, ATP8A1, ATRN, ATXN10, AUP1, AURKB,
AVP, AXL, AZGP1, AZU1, B2M, B3GAT1, B3GAT3, B3GNT1, B3GNT2, B3GNT8, B4DRE7, B4GALT1, B4GALT3, B4GALT5, B4GALT7, BAGE5, BAIAP2, BAIAP2L1, BANF1, BASP1, BAX, BBOX1, BCAM, BCAN, BCAS1,
BCHE, BCL2L2, BCL2L2-PABPN1, BCL3, BCR, BDH2, BDNF, BEND7, BEX5, BGLAP, BGN, BHMT, BHMT2, BIVM, BKGD, BLMH, BLOC1S1, BLTP2, BLVRA, BLVRB, BMP1, BMP10, BMP15, BMP2, BMP3,
BMP4, BMP5, BMP6, BMP7, BMP8A, BMP8B, BMPER, BMPR2, BOLA1, BOLA2, BOLA2B, BOLA3, BPGM, BPHL, BPI, BPIFA1, BPIFA2, BPIFA3, BPIFB1, BPIFB2, BPIFB3, BPIFB4, BPIFB6, BPIFC, BPNT1,
BPTF, BRICD5, BRINP2, BRINP3, BRK1, BROX, BRPF3, BSG, BSPH1, BST1, BST2, BTBD17, BTC, BTD, BTG2, BTN1A1, BTN2A1, BTN2A2, C11orf52, C14orf93, C15orf61, C16orf89, C17orf67, C18orf54, C19orf18,
C1GALT1C1, C1orf116, C1ORF134, C1orf54, C1orf56, C1QA, C1QB, C1QBP, C1QC, C1QL1, C1QL2, C1QL3, C1QL4, C1QTNF1, C1QTNF12, C1QTNF2, C1QTNF3, C1QTNF4, C1QTNF5, C1QTNF6, C1QTNF7, C1QTNF8, C1QTNF9, C1QTNF9B, C1R,
C1RL, C1S, C2, C22orf46P, C2CD2, C2orf66, C2orf69, C3, C3W5P5, C4A, C4B, C4BPA, C4BPB, C5, C5orf46, C6, C6orf120, C6orf15, C6orf58, C7, C8A, C8B, C8G, C9, C9orf72,
CA1, CA11, CA2, CA4, CA6, CAB39, CAB39L, CABP1, CABP4, CACNA2D1, CACTIN, CACYBP, CAD, CADM1, CADM4, CALB1, CALCA, CALCB, CALHM5, CALM1, CALM2, CALM3, CALML3, CALML5, CALR,
CALU, CAMK4, CAMP, CAND1, CANT1, CANX, CAP1, CAPG, CAPN1, CAPN2, CAPN5, CAPN7, CAPNS1, CAPS, CAPZA1, CAPZA2, CAPZB, CARD11, CARHSP1, CARMIL1, CARTPT, CASK, CASP1, CASP14, CASP4,
CAT, CBLC, CBLIF, CBLN1, CBLN2, CBLN3, CBLN4, CBR1, CBR3, CC2D1A, CCBE1, CCDC126, CCDC134, CCDC180, CCDC25, CCDC3, CCDC30, CCDC70, CCDC80, CCK, CCL1, CCL11, CCL13, CCL14, CCL15,
CCL15-CCL14, CCL16, CCL17, CCL18, CCL19, CCL2, CCL20, CCL21, CCL22, CCL23, CCL24, CCL25, CCL26, CCL27, CCL28, CCL3, CCL3L1, CCL3L3, CCL4, CCL4L1, CCL4L2, CCL5, CCL7, CCL8, CCN1,
CCN2, CCN3, CCN4, CCN5, CCN6, CCNY, CCT2, CCT3, CCT4, CCT5, CCT6A, CCT7, CCT8, CD101, CD109, CD14, CD151, CD163, CD163L1, CD164, CD177, CD19, CD2, CD200R1, CD209,
CD22, CD248, CD27, CD274, CD276, CD2AP, CD300A, CD300E, CD300LD-AS1, CD300LG, CD320, CD33, CD34, CD36, CD37, CD38, CD40, CD40LG, CD44, CD46, CD47, CD48, CD53, CD55, CD58,
CD59, CD5L, CD6, CD63, CD7, CD70, CD74, CD79B, CD81, CD82, CD84, CD86, CD8A, CD8B, CD9, CD93, CDA, CDC37, CDC37L1, CDC42, CDC42BPA, CDC42BPB, CDC42SE2, CDC7, CDCA8,
CDCP1, CDCP2, CDH1, CDH11, CDH13, CDH15, CDH16, CDH2, CDH6, CDH8, CDHR2, CDHR5, CDK1, CDK13, CDK5RAP2, CDKL1, CDNF, CDSN, CEACAM1, CEACAM16, CEACAM5, CEACAM6, CEACAM8, CEL, CELA1,
CELA2A, CELA2B, CELA3A, CELA3B, CEMIP, CEMIP2, CEP131, CEP164, CEP250, CEP55, CER1, CES1, CES2, CES3, CES4A, CES5A, CETP, CFAP20, CFAP58, CFAP70, CFB, CFC1, CFC1B, CFD, CFH,
CFHR1, CFHR2, CFHR3, CFHR4, CFHR5, CFI, CFL1, CFL2, CFP, CFTR, CGA, CGB1, CGB2, CGB3, CGB5, CGB7, CGB8, CGREF1, CHAD, CHADL, CHCHD3, CHD2, CHEK1, CHGA, CHGB,
CHI3L1, CHI3L2, CHIA, CHID1, CHIT1, CHL1, CHMP1A, CHMP1B, CHMP2A, CHMP2B, CHMP3, CHMP4A, CHMP4B, CHMP4C, CHMP5, CHMP6, CHP1, CHRD, CHRDL1, CHRDL2, CHST14, CHST9, CHSY1, CHTF8, CIB1,
CIB2, CILP, CILP2, CISD1, CKAP4, CKB, CKLF, CKMT1A, CKMT1B, CLASP1, CLCA1, CLCA2, CLCA4, CLCF1, CLDN11, CLDN2, CLDN3, CLDN5, CLEC11A, CLEC14A, CLEC18A, CLEC18B, CLEC18C, CLEC19A, CLEC3A,
CLEC3B, CLEC4M, CLIC1, CLIC3, CLIC4, CLIC5, CLIC6, CLMP, CLN5, CLPS, CLPSL1, CLPSL2, CLRN3, CLSTN1, CLSTN3, CLTC, CLTCL1, CLTRN, CLU, CLUL1, CMA1, CMBL, CMPK1, CMTM1, CMTM2,
CMTM3, CMTM4, CMTM5, CMTM6, CMTM7, CMTM8, CNDP1, CNDP2, CNFN, CNKSR2, CNMD, CNN2, CNOT1, CNP, CNPY4, CNTF, CNTFR, CNTLN, CNTN1, CNTN4, CNTNAP3, COASY, COBLL1, COCH, COL10A1,
COL11A1, COL12A1, COL13A1, COL14A1, COL15A1, COL16A1, COL17A1, COL18A1, COL19A1, COL1A1, COL1A2, COL20A1, COL21A1, COL22A1, COL24A1, COL25A1, COL27A1, COL28A1, COL2A1, COL3A1, COL4A1, COL4A2, COL4A3, COL4A4, COL4A5,
COL4A6, COL5A1, COL5A2, COL5A3, COL6A1, COL6A2, COL6A3, COL6A5, COL6A6, COL7A1, COL8A1, COL8A2, COL9A1, COL9A2, COL9A3, COLEC10, COLEC11, COLEC12, COLQ, COMMD1, COMMD7, COMP, COMT, COPA, COPS4,
COPS6, COPS8, CORIN, CORO1A, CORO1B, CORT, COTL1, COX4I1, COX5A, COX5B, COX7A2, COXFA4, CP, CPA1, CPA2, CPA3, CPA4, CPA5, CPA6, CPAMD8, CPB1, CPB2, CPD, CPE, CPM,
CPN1, CPN2, CPNE1, CPNE2, CPNE3, CPNE4, CPNE5, CPNE6, CPNE7, CPNE8, CPNE9, CPO, CPPED1, CPQ, CPVL, CPXM1, CPXM2, CPZ, CR1, CR1L, CR2, CRABP2, CRB1, CRB2, CRB3,
CREB5, CREG1, CREG2, CRELD2, CRH, CRHBP, CRIM1, CRIPTO, CRISP1, CRISP2, CRISP3, CRISPLD1, CRISPLD2, CRK, CRKL, CRLF1, CRLF2, CRNN, CROCC, CRP, CRTAC1, CRTAP, CRTC2, CRY2, CRYAA,
CRYAB, CRYL1, CRYM, CRYZ, CS, CSE1L, CSF1, CSF2, CSF2RA, CSF3, CSF3R, CSH1, CSH2, CSHL1, CSK, CSN1S1, CSN2, CSN3, CSNK2B, CSPG4, CSPG5, CSRP1, CST1, CST11, CST2,
CST3, CST4, CST5, CST6, CST7, CST8, CST9, CST9L, CSTA, CSTB, CSTL1, CTBS, CTDSP1, CTDSPL, CTF1, CTH, CTHRC1, CTNNB1, CTNND1, CTNS, CTRB1, CTRB2, CTRC, CTRL, CTSA,
CTSB, CTSC, CTSD, CTSE, CTSF, CTSG, CTSH, CTSK, CTSL, CTSO, CTSS, CTSV, CTSW, CTSZ, CTTN, CUBN, CUL3, CUL4B, CUTA, CUX2, CX3CL1, CXADR, CXCL1, CXCL10, CXCL11,
CXCL12, CXCL13, CXCL14, CXCL16, CXCL17, CXCL2, CXCL3, CXCL5, CXCL6, CXCL8, CXCL9, CXCR4, CYB5A, CYB5D2, CYB5R1, CYB5R3, CYBRD1, CYFIP1, CYFIP2, CYP2J2, CYP4A11, CYRIB, CYS1, CYSRT1, CYSTM1,
CYTL1, CZIB, DAAM2, DAB2, DAB2IP, DAD1, DAG1, DAND5, DARS1, DBH, DBI, DBNL, DCD, DCN, DCTD, DCTN2, DCXR, DDAH1, DDAH2, DDB1, DDC, DDR1, DDR2, DDT, DDTL,
DDX11, DDX19B, DDX23, DDX3X, DDX5, DEAF1, DECR1, DEFA1, DEFA1B, DEFA3, DEFA4, DEFA5, DEFA6, DEFB1, DEFB103A, DEFB103B, DEFB104A, DEFB104B, DEFB105A, DEFB105B, DEFB106A, DEFB106B, DEFB107A, DEFB107B, DEFB108B,
DEFB110, DEFB112, DEFB113, DEFB114, DEFB115, DEFB116, DEFB118, DEFB119, DEFB121, DEFB123, DEFB124, DEFB125, DEFB126, DEFB127, DEFB128, DEFB129, DEFB130A, DEFB131A, DEFB132, DEFB133, DEFB134, DEFB135, DEFB136, DEFB4A, DEFB4B,
DERA, DES, DGCR6, DHH, DHRS11, DHRS13, DHRS2, DHRS4, DHRS4L2, DHRS7C, DHX36, DIP2B, DIPK2A, DIPK2B, DKFZP686D09174, DKK1, DKK2, DKK3, DKK4, DKKL1, DLG1, DLG3, DLK1, DLK2, DLL1,
DLST, DMBT1, DMKN, DMP1, DMXL2, DNAJA1, DNAJA2, DNAJB1, DNAJB4, DNAJB9, DNAJC11, DNAJC13, DNAJC14, DNAJC3, DNAJC5, DNAJC7, DNAJC8, DNAJC9, DNASE1, DNASE1L1, DNASE1L2, DNASE1L3, DNASE2, DNASE2B, DNHD1,
DNM1, DNM2, DNM3, DNPEP, DNPH1, DOCK10, DOCK2, DOP1B, DPEP1, DPP3, DPP4, DPP6, DPP7, DPT, DPYS, DPYSL2, DPYSL3, DRAXIN, DRC9, DSC1, DSC2, DSC3, DSCAM, DSCAML1, DSG1,
DSG2, DSG3, DSP, DSPP, DST, DSTN, DUOX2, DUSP23, DUSP26, DUSP3, DUT, DYNC1H1, DYNC2H1, DYNC2I1, DYNLL1, DYNLRB2, DYSF, EAF1, EBI3, ECE1, ECH1, ECHDC1, ECHS1, ECI1, ECM1,
ECM2, ECRG4, EDA, EDDM3A, EDDM3B, EDF1, EDIL3, EDN1, EDN2, EDN3, EEA1, EEF1A1, EEF1AKMT1, EEF1E1, EEF1G, EEF2, EFEMP1, EFEMP2, EFHD1, EFNA1, EFNA2, EFNA3, EFNA4, EFNA5, EFNB1,
EFR3A, EFTUD2, EGF, EGFL6, EGFL7, EGFLAM, EGFR, EHD1, EHD2, EHD4, EIF2A, EIF2S1, EIF2S3, EIF3B, EIF3E, EIF3H, EIF3I, EIF3K, EIF4A1, EIF4E, EIF5A, EIF6, ELANE, ELAPOR1, ELFN1,
ELFN2, ELN, ELOA, ELOB, ELSPBP1, EMC10, EMCN, EMID1, EMILIN1, EMILIN2, EMILIN3, EML5, ENAM, ENDOD1, ENDOU, ENG, ENHO, ENO1, ENO2, ENO3, ENOPH1, ENOX1, ENOX2, ENPEP, ENPP1,
ENPP2, ENPP3, ENPP4, ENPP5, ENPP6, ENTPD1, ENTPD2, ENTPD5, ENTPD6, EPB41L2, EPCAM, EPDR1, EPGN, EPHA10, EPHA3, EPHB1, EPHB2, EPHB3, EPHB4, EPHB6, EPHX2, EPHX3, EPN3, EPO, EPOR,
EPPIN, EPPIN-WFDC6, EPS8, EPS8L1, EPS8L2, EPX, EPYC, ERAP1, ERBB3, ERBB4, ERBIN, EREG, ERFE, ERLIN2, ERMN, ERP29, ERP44, ERV3-1, ESAM, ESD, ESF1, ESM1, ESR2, ESRRA, ETFA,
ETFB, EVPL, EXOC3-AS1, EXOSC9, EXT2, EXTL2, EYS, EZR, F10, F11, F11R, F12, F13A1, F13B, F2, F2R, F2RL2, F2RL3, F3, F5, F7, F8, F9, FABP1, FABP3,
FABP4, FABP5, FAH, FAM131A, FAM151A, FAM162A, FAM168B, FAM171A1, FAM174C, FAM180A, FAM184A, FAM209A, FAM20A, FAM20C, FAM234A, FAM24A, FAM24B, FAM3A, FAM3B, FAM3C, FAM3D, FAN1, FAP, FAS, FASLG,
FASN, FAT1, FAT2, FAT4, FAU, FBL, FBLN1, FBLN2, FBLN5, FBLN7, FBN1, FBN2, FBN3, FBP1, FBP2, FBRS, FBXO2, FCAR, FCER2, FCGBP, FCGR2A, FCGR3A, FCGR3B, FCMR, FCN1,
FCN2, FCN3, FCRL4, FDCSP, FERMT3, FETUB, FGA, FGB, FGF1, FGF10, FGF11, FGF12, FGF13, FGF14, FGF16, FGF17, FGF18, FGF19, FGF2, FGF20, FGF21, FGF22, FGF23, FGF3, FGF4,
FGF5, FGF6, FGF7, FGF8, FGF9, FGFBP1, FGFBP2, FGFBP3, FGFR1, FGFR2, FGFR3, FGFR4, FGG, FGL1, FGL2, FGR, FH, FHIT, FIBIN, FIBP, FIGNL1, FJX1, FKBP1A, FKBP2, FKBP4,
FKBP5, FKRP, FKTN, FLG2, FLNA, FLNB, FLOT1, FLOT2, FLRT1, FLRT2, FLRT3, FLT1, FLT3LG, FLT4, FMNL1, FMOD, FN1, FNBP1L, FNDC1, FNDC11, FNDC5, FNDC7, FOLH1, FOLR1, FOLR2,
FOLR3, FRAS1, FREM1, FREM2, FREM3, FREY1, FRK, FRMD4B, FRMD7, FRMPD1, FRZB, FSCN1, FSHB, FST, FSTL1, FSTL3, FSTL4, FSTL5, FTCD, FTH1, FTL, FUCA1, FUCA2, FURIN, FUT2,
FUT3, FUT6, FUT8, FUZ, FXR2, FXYD2, FXYD3, FZD4, G6PD, GAA, GABBR1, GABRB2, GAL, GAL3ST4, GALC, GALE, GALK1, GALM, GALNS, GALNT1, GALNT16, GALNT2, GALNT3, GALNT4, GALNT7,
GALP, GAMT, GANAB, GAPDH, GAREM2, GARS1, GART, GAS6, GASK1A, GAST, GATD1, GATM, GBA1, GBE1, GBP1, GBP6, GC, GCA, GCG, GCNT1, GCNT3, GDA, GDF1, GDF10, GDF11,
GDF15, GDF2, GDF3, GDF5, GDF6, GDF7, GDF9, GDI2, GDNF, GDPD3, GEMIN4, GEN1, GET3, GFER, GFOD1, GFOD2, GFPT1, GFRA1, GFRA4, GFUS, GGACT, GGCT, GGH, GGT1, GGT2P,
GGT6, GGTLC2, GGTLC3, GH1, GH2, GHITM, GHR, GHRH, GHRL, GINM1, GIP, GIPC1, GIPC2, GJA1, GK, GK2, GKN1, GKN2, GLA, GLB1, GLB1L, GLB1L2, GLDN, GLE1, GLG1,
GLIPR1, GLIPR1L1, GLIPR2, GLO1, GLOD4, GLRX, GLRX3, GLT1D1, GLTP, GLUL, GLYAT, GM2A, GMDS, GMPPA, GMPPB, GNA11, GNA13, GNA14, GNAI1, GNAI2, GNAI3, GNAL, GNAQ, GNAS, GNAZ,
GNB1, GNB2, GNB3, GNB4, GNG10, GNG12, GNG2, GNG4, GNG5, GNG7, GNL1, GNL3, GNLY, GNPDA1, GNPTG, GNRH1, GNRH2, GNS, GOLGA4, GOLGA7, GOLM1, GOT1, GOT2, GP1BA, GP2,
GP5, GP6, GPA33, GPC1, GPC2, GPC3, GPC4, GPC5, GPC6, GPD1, GPD1L, GPHA2, GPI, GPIHBP1, GPLD1, GPM6A, GPR155, GPR15LG, GPR180, GPRASP3, GPRC5A, GPRC5B, GPRC5C, GPT, GPX1,
GPX2, GPX3, GPX4, GPX5, GPX6, GPX7, GRB2, GREB1, GREM1, GREM2, GRHPR, GRIA4, GRID1, GRIN1, GRIPAP1, GRM5, GRN, GRP, GSDMD, GSN, GSR, GSS, GSTA1, GSTA2, GSTA3,
GSTA5, GSTCD, GSTK1, GSTM2, GSTM3, GSTO1, GSTO2, GSTP1, GSTT1, GSTT2, GSTT2B, GUCA2A, GUCA2B, GUSB, GYG1, GYPA, GZMA, GZMK, GZMM, H1-4, H1-5, H1-8, H2AC1, H2AC11, H2AC12,
H2AC13, H2AC14, H2AC15, H2AC16, H2AC17, H2AC18, H2AC20, H2AC21, H2AC25, H2AC4, H2AC6, H2AC7, H2AC8, H2AJ, H2AX, H2AZ1, H2AZ2, H2BC10, H2BC11, H2BC12, H2BC13, H2BC14, H2BC15, H2BC18, H2BC21,
H2BC4, H2BC5, H2BC6, H2BC7, H2BC8, H2BC9, H3-3A, H3-3B, H3-4, H3C1, H3C10, H3C11, H3C12, H3C15, H3C2, H3C3, H3C4, H3C6, H3C7, H3C8, H4C1, H4C11, H4C12, H4C13, H4C14,
H4C15, H4C16, H4C2, H4C3, H4C4, H4C5, H4C6, H4C8, H4C9, HAAO, HABP2, HABP4, HADHA, HADHB, HAGH, HAMP, HAO2, HAPLN1, HAPLN2, HAPLN3, HAPLN4, HAS3, HAVCR2, HBA1, HBA2,
HBB, HBD, HBE1, HBEGF, HBG2, HBM, HBS1L, HBZ, HCRT, HDAC11, HDDC2, HDGF, HDHD2, HDLBP, HEATR5B, HEBP1, HEBP2, HEG1, HEXA, HEXB, HFE, HGD, HGF, HGFAC, HGS,
HHIP, HHIPL1, HHIPL2, HHLA1, HIBCH, HID1, HIKESHI, HILPDA, HINT1, HINT3, HIRA, HJV, HLA-A, HLA-B, HLA-C, HLA-DMA, HLA-DRA, HLA-DRB1, HLA-DRB5, HLA-E, HMCN1, HMCN2, HMGB1, HMGB2, HMOX1,
HMSD, HNMT, HNRNPA1, HNRNPA2B1, HNRNPC, HNRNPD, HNRNPDL, HNRNPK, HNRNPL, HNRNPM, HNRNPU, HOGA1, HP, HPCAL1, HPD, HPGD, HPN, HPR, HPRT1, HPSE, HPSE2, HPX, HRG, HRNR, HS6ST2,
HSD11B1L, HSD17B11, HSD17B12, HSD17B13, HSP90AA1, HSP90AB1, HSP90B1, HSPA12A, HSPA13, HSPA1A, HSPA1L, HSPA2, HSPA4, HSPA5, HSPA6, HSPA8, HSPA9, HSPB1, HSPD1, HSPE1, HSPG2, HSPH1, HTN1, HTN3, HTRA1,
HTRA3, HTRA4, HUWE1, HYAL1, HYAL3, HYOU1, I3L2F9, I6L893, IAH1, IAPP, IARS1, IBSP, ICAM1, ICAM2, ICAM3, ICAM4, ICOS, ICOSLG, IDE, IDH1, IDH2, IDUA, IFI30, IFITM3, IFNA1,
IFNA10, IFNA13, IFNA14, IFNA16, IFNA17, IFNA2, IFNA21, IFNA4, IFNA5, IFNA6, IFNA7, IFNA8, IFNAR2, IFNB1, IFNE, IFNG, IFNK, IFNL1, IFNL2, IFNL3, IFNW1, IFT172, IFT20, IFT25, IGF1,
IGF2, IGF2R, IGFALS, IGFBP1, IGFBP2, IGFBP3, IGFBP4, IGFBP5, IGFBP6, IGFBP7, IGFBPL1, IGFL1, IGFL2, IGFL3, IGFL4, IGIP, IGLL1, IGLL5, IGLON5, IGSF1, IGSF10, IGSF11, IGSF21, IGSF8, IHH,
IK, IL10, IL10RB, IL11, IL12A, IL12B, IL13, IL13RA2, IL15, IL15RA, IL16, IL17A, IL17B, IL17C, IL17D, IL17F, IL17RA, IL17RB, IL17RE, IL18, IL18BP, IL19, IL1A, IL1B, IL1R1,
IL1R2, IL1RAP, IL1RN, IL2, IL20, IL21, IL22, IL22RA2, IL23A, IL24, IL25, IL26, IL27, IL3, IL31, IL32, IL33, IL33R, IL34, IL36A, IL36B, IL36G, IL36RN, IL37, IL38,
IL4, IL40, IL4I1, IL4R, IL5, IL5RA, IL6, IL6R, IL6ST, IL7, IL7R, IL9, IL9R, ILK, IMPA1, IMPDH2, IMPG1, IMPG2, INA, INHA, INHBA, INHBB, INHBC, INHBE, INKA1,
INPP5A, INS, INS-IGF2, INSL3, INSL4, INSL5, INSL6, INSR, INTS11, IQCB1, IQGAP1, IQGAP2, IRAK4, IRF2BPL, IRF6, IRX2-DT, ISG15, ISLR, ISM1, ISM2, ISOC1, IST1, ITCH, ITFG1, ITGA1,
ITGA2B, ITGA3, ITGA4, ITGA6, ITGAL, ITGAM, ITGAV, ITGB1, ITGB1BP1, ITGB2, ITGB3, ITGB4, ITGB5, ITGB6, ITGB7, ITGB8, ITGBL1, ITIH1, ITIH2, ITIH3, ITIH4, ITIH5, ITIH6, ITLN1, ITLN2,
ITM2A, ITM2B, ITM2C, ITSN2, IVL, IZUMO4, JADE2, JAG1, JAM3, JCHAIN, JMJD8, JUP, KALRN, KARS1, KAT2A, KATNIP, KAZALD1, KCNG2, KCNJ5-AS1, KCNMA1, KCTD12, KDELR2, KDM4D, KDR, KDSR,
KERA, KHK, KIAA0319L, KICS2, KIF12, KIF23, KIF27, KIF3A, KIF3B, KIFAP3, KIFC3, KIR3DX1, KIRREL1, KIRREL3, KISS1, KIT, KITLG, KL, KLHL17, KLHL34, KLK1, KLK10, KLK11, KLK12, KLK13,
KLK14, KLK15, KLK2, KLK3, KLK4, KLK5, KLK6, KLK7, KLK8, KLK9, KLKB1, KMO, KMT2E, KNG1, KNL1, KPLCE, KPNA3, KPNA4, KPNB1, KPRP, KRIT1, KRR1, KRT1, KRT10, KRT12
